Organism: Arabidopsis thaliana
Source: Plant Cistrome DAP-seq (O'Malley et al. 2016) (part 2 of 2)
Assay: DAP-seq on native, methylated leaf genomic DNA
Peaks: 11803
Target rule: peak summit from 1,000 bp upstream to 200 bp downstream of the gene start

Genes with a peak near their start, continued:
AT1G55450, AT5G05750, AT2G44090, DG1, AT4G10270, NAC050, AT5G54930, BAG2, AT1G61980, AT1G52110, GAUT12, AT4G35510, CAO, AT5G47190, AT1G64385, AT1G34110, AT5G66270, ARGOS, AT4G31010, AT1G31720, AT5G47530, AT1G22885, AT1G07120, AT5G02170, AT5G60610,
AT2G01560, AT3G59240, AT1G09460, AT1G52220, AT3G09320, AT1G34419, AT5G04390, TRM14, AT2G21200, AT4G09130, AT2G29780, GLIP1, AT1G50970, AT3G50270, AT5G52130, ABR1, AT1G13160, MIR822, UGD2, AT5G56560, AT5G65205, RPL24A, STP6, TRFL9, AT4G08740,
TIL, AT2G15630, AT2G30100, RAB1A, AT1G13380, UBP25, AT1G09410, AT1G23520, AT1G74820, PRPL11, PSD2, AT5G55055, AT4G33490, AT5G02460, AT5G57970, AT2G15640, AT1G01630, AT3G11385, AT3G01560, SARD1, AT4G05270, AT4G01260, ABCC7, AT4G01130, AT1G69890,
AT3G49305, AT5G40981, TBL19, AT2G40450, MPK20, AT1G10800, AT3G24640, PANC, AT4G03292, RPS5, AT3G62430, JAC1, HIPL2, AT4G03450, AT4G18090, AT3G45760, AT1G47390, AT5G17090, ETFQO, AT1G33925, AT1G21528, AT4G39930, AT1G26430, TIM17-1, AT3G60560,
CYSA, AT1G72760, AT2G34020, AT4G39345, AT5G25930, AT5G12236, AT2G35900, AT5G52430, AT1G30757, AT5G20170, AT1G28870, AT2G36695, AT3G17270, AN, AT4G39838, AT1G71200, AT3G60770, AT3G15585, AT4G03505, AT2G22201, CAT9, CYP71B9, OBE1, AT5G14510, AT3G15290,
AT5G52270, AT4G19800, VAB3, AT4G32060, AT5G61670, AT2G13500, AT5G22660, EBS3, J20, AT3G04590, AT3G50190, ETG1, AT5G05880, AT1G47570, AT5G25420, AT5G44990, AT2G43730, AT3G13230, AT2G43340, AT1G60240, Iqd4, SUT2, ACL5, TI2, AT5G06520,
AT1G15385, AT2G35480, AT1G29420, 3BETAHSD/D1, AT2G06908, AT2G18193, AT2G41475, AT3G48510, FAD5, AT5G06980, TAF11b, AT4G24170, PPR336, AT5G55060, AT5G09560, RABA5b, AT3G03852, AT4G22310, EMB2752, AT3G55860, PRX52, AT3G60420, AT3G58210, ATL4H, ACS8,
AT3G14595, AT1G53815, UNE9, AT5G54370, THM1, AT2G22660, AT5G65840, SCL33, MEB1, AT4G29905, NAP1;4, AT3G26880, AT1G12855, AT4G01640, AT4G31460, AT2G03580, AT2G02890, AT1G16230, AT2G31725, AT3G49890, SCRL23, AT4G09950, AT2G29040, AIR3, UBQ12,
RLP7, AT3G57960, AT4G17780, NATA1, VPS34, BLH8, AT4G09970, AT3G01202, AT1G43005, AT2G30550, IAA29, AT3G30705, AT2G43930, ATFP8, EMB2271, AT4G13505, AT1G79190, MAP65-9, AT1G20180, ROPGEF8, IRX6, UGT75B1, AT2G19410, AT1G24575, AGL55,
PRA8, AT2G44390, MYB46, LTL1, AT4G32785, AT3G62850, AT4G37820, AT4G11700, AT4G39290, MCCB, AT1G24420, ALA3, AT5G19473, AT4G17240, AT2G35945, AT2G46995, AT1G55760, FBA2, AT1G17630, SPPL5, GRH1, AT5G17350, AT5G23590, AT5G59385, AT3G25960,
AT3G63320, AT4G28460, AT3G03510, AT1G61470, AT2G18370, AT2G37470, RIC4, AT3G13432, AT3G60380, AT3G02670, AT4G22470, AT5G41500, AT4G05494, AIRP1, AT4G12731, AT1G64600, AT3G01513, AT1G13940, AT1G61610, AT5G42053, RIC5, AT3G13930, AT3G57020, AT4G37175, AT1G21480,
DAR2, AT5G26960, AT3G52320, AT1G76110, RLP30, ARI13, AT1G53820, AT3G45540, AT2G19310, AT4G04980, DREB2C, AT2G26850, BLH5, AT3G19085, CRR28, FAR7, AT2G44760, WRKY29, AT3G10750, AT5G61360, ARPC3, AT1G16225, AT5G48205, AT1G20520, AT1G63730,
AT1G60640, BAP2, EIR1, AT5G25340, AT5G19440, AT5G36190, SRPK4, AT3G17845, APX3, AT5G60060, AT3G12420, AT3G10320, AT4G12750, AT2G22580, TCH4, RR20, DPD1, AT2G33815, RLP50, ABCA5, CYP706A7, AT2G33855, LCR55, FUS12, MPK1,
AT5G13780, AT5G51530, IAA18, RLP29, AT3G24260, RTNLB13, CLE10, SLK2, AT5G27390, AT1G43610, AT4G30330, AT5G62730, PIR121, AT5G42850, PRMT6, UGE1, SNRK2-8, CUL3B, TPR13, NTMC2T6.2, AT4G16930, AT5G61400, AT1G62170, MEE34, PTAC3,
GH9C3, AT2G21500, AT3G15040, AT1G13920, AMY1, AT2G05320, AT5G11930, PHOT1, AT3G51670, CM2, AT1G23530, AT3G62010, AT1G08125, AT5G03900, GLN1;4, AT4G04690, AGL86, AT2G34224, AT4G10820, AT5G59050, SYP52, AT4G33150, AT4G14225, NCED9, AT1G18470,
AT5G17380, SRO3, NDB3, AT5G53680, AT1G29580, ALDH3H1, DBR1, AT5G59250, AT4G31620, AT1G62680, AT4G34960, AT5G62510, AT3G24230, AT3G59480, AT1G64910, AT5G41765, ENODL18, AT2G24370, U6-29, AT1G53200, AT2G13640, AT1G20240, BIP3, LUL2, AT5G35760,
AT1G66420, AT1G50680, AT3G10680, AT3G51110, AT3G56360, AT5G06790, AT2G05420, GulLO7, AT3G11760, AT5G27850, TMN7, AT3G56320, AT5G16870, ERL2, CYCP4;3, AT2G32235, AT5G25102, AT4G28815, AT3G51270, GSTU22, AT1G32880, AT3G05746, AGP12, AT1G07615, AT2G44580,
ST4C, AT1G68420, SIP2;1, AT5G62770, AT2G39782, AT4G02870, AT2G21220, AT5G40880, AT5G18850, AT1G53023, AT1G75290, AT2G37780, APX6, BASL, AT5G55360, AT5G67340, RPL15, AT1G48610, AT3G46690, AT3G59110, AT5G24879, AT3G16880, AT3G16930, FIP2, AT1G32975,
AT5G35830, AT2G33300, AT4G12190, AT3G23770, AT3G58877, AT5G40460, SS4, AT1G50870, AT3G02740, EIF4A1, AT2G20760, AT2G40860, AT5G49470, AT5G14011, AT2G03610, AT5G48710, AT3G54290, AT1G10810, AT5G28210, MIR847, KMS1, AT2G17740, AT1G09880, AT3G21338, AT4G33610,
AT1G61095, RPB5E, TGA9, NAP7, AT1G65140, ECA2, RTFL11, LOI1, AT1G59453, LCR54, AT1G28700, AUR3, BAM6, AT2G23400, AT5G11840, AT1G52430, AT3G01190, AT2G34530, AT1G16870, PERK12, MUB6, AT1G61420, AT1G78820, MS2, AT4G00350,
AT5G20885, AT3G16680, AOX2, HLS1, AT4G30910, EXPB1, AT2G41950, ACR8, ARI9, AT2G38790, CYP76C5, AT1G26800, AT1G22910, CYCD7;1, MIR166d, AT1G30660, AT1G17430, CYP96A2, AT2G40230, AT3G44006, AT1G68940, AT5G05420, PRK, AT1G79640, AT2G19000,
AT1G77840, PGSIP1, FAP3, AT1G77340, PSAH2, AT5G11820, AT2G18720, AT1G57690, AT2G37800, AT3G25590, AT3G25014, AT3G22440, AT5G46710, AT3G47660, SSL1, AT3G24450, CYP86C2, PIP5K4, AT3G27030, AT4G12000, AT5G67140, iPGAM2, AT4G30880, AT3G50610, AT5G57345,
HCD1, CYP710A3, AT1G55820, AT4G08351, SK19, AT1G58245, AT1G21540, AT5G54940, AT4G22754, LIN2, AT5G13940, MPK7, AT1G50580, AT3G29300, AT5G56820, AT4G38552, AT3G45510, AT2G38580, AT5G12060, AT1G22290, AT5G07140, HSP60, AT1G29200, AT1G60750, BAG1,
NAC073, AT1G69572, PAP17, AHA10, AT2G29930, PLAT1, AT2G35420, AtRZ-1b, AT4G37710, AT5G11600, AT2G46140, SKIP6, AT1G49110, MIR399c, AT2G23348, AT1G05700, AT3G51180, AT3G09130, AT1G66660, AT2G29220, HOL3, AT1G67020, AGP3, AT3G03170, AT4G18080,
AT5G18970, ATCHX5, AT3G44790, AT1G04300, AT4G28000, CRD1, AT1G77030, TRXF1, GRP5, AT1G23830, AT4G09940, AT5G49780, AT1G20920, AT4G03200, GSTF12, AT3G14830, AT4G17140, AT1G72420, AT4G33900, AT3G11405, AT1G26730, AT2G15325, MMH-1, AT5G02000, AT2G40815,
AT3G07540, AT5G25840, XLG1, AT4G05265, LUL4, AT5G16360, APG8A, RHD4, XND1, AT1G72580, AT1G49900, CYP76G1, AT1G65130, RPT5B, CPK26, PIMT1, AT1G65110, AKN2, AT1G32970, AT5G24940, NDP1, AT1G18900, AT5G67540, AT4G24265, cPT5,
SDP1, AT1G73480, AT5G35375, CSP41A, AT1G48870, EXPA7, AT3G55920, cPT9, LpxD1, GSL09, AL7, AT1G03830, AT1G62130, AT3G58360, NDB1, ENO1, AT3G53170, AT3G01450, AT3G20710, AT5G42050, AT2G42190, AT1G26420, MBR1, UBQ11, ABCG38,
AT1G32250, bZIP68, AT4G08555, AT4G36610, AT4G00600, AT2G44930, AT2G07000, GLR2.4, AT3G57680, QQT1, AT4G01380, AT5G04170, CDC20.5, AT2G03565, AT2G30690, AT5G64230, AT3G01324, AT5G07135, AT4G34790, AT1G14310, AT2G42520, DEG3, AT1G03990, AT1G65150, AT1G12460,
AT2G43960, AT4G38260, AT2G41445, AT4G38560, AT4G26310, AT1G50575, AT1G47280, AT3G24255, AT5G37200, MES6, TRX1, AT3G21781, AT1G64563, KINESIN-13A, AT3G20978, AT3G04550, AT2G30840, EMB2423, AT1G01320, AT5G58990, AT5G52780, AT3G01322, AGL101, AT1G46840, AT3G18170,
AT1G21790, AT5G56690, CKS2, AT2G22620, AT1G03520, PDLP8, PRXCA, AT3G58820, SHB1, SUMM2, AT1G77040, KT1, OFP17, KEU, AT1G53550, AT5G02021, CSI1, ANAC087, AT4G17650, AT2G27140, ABCA2, AT2G16300, AT1G61370, AT5G43020, CRL,
AT5G50330, AT2G27740, ATG2, GIF3, AT1G15180, AT2G07687, AT2G21510, NRAMP6, RTM2, AT2G27520, scpl29, AT2G43230, HOL2, AT3G27640, UBC29, CLE16, AT4G05260, AGL52, AT3G61300, AT1G15860, AT3G54040, AT1G09400, AT3G55580, RR17, AT5G05210,
AT4G12065, AT4G14190, AT2G47740, AT1G21350, AT2G37400, AT1G78620, AT5G25475, AT5G38570, RPN12b, HEMA2, AT3G47650, CHL-CPN10, TET15, AT3G13404, RR19, AT1G76370, AT3G02770, AT2G21550, GA20OX5, AT5G41740, AT1G65170, AT5G13610, AT2G25360, AT4G35710, AT3G57250,
PHB5, AT3G45730, EMB3123, AT5G59240, LRX1, AT2G44000, AT5G17040, AT1G08270, AT1G02650, AT4G12760, CYP72A10, AT3G45740, BAG7, AT4G27290, AT1G29430, AT1G28020, AT4G39670, AT5G60335, AT5G38240, AT1G74440, AT1G16560, AT4G36420, G18F, GOX2, AT2G23834,
AT4G37420, EM1, AT3G14520, AT1G71940, TIM50, AT2G18860, AT3G20510, AT1G31960, AT1G30670, HEC2, AT3G20720, AT3G19615, AT4G16155, GT2, AT2G33200, AT1G33890, AT1G52540, AT1G27000, BHLH101, UXS3, XTH21, GLR1.4, AT2G28570, AT4G19460, AT1G13480,
GGT3, AT4G09690, AT1G55680, BI1, U1.5, EXPB2, AT4G21216, RHB1A, AT1G54230, CID4, AT1G10090, AT2G17920, PAP1, AT4G36808, AT5G03830, ENODL1, AT2G39851, LGO, AT4G16355, EDA1, ARO1, AT1G29380, AT5G48680, AT5G01030, NBP35,
AT5G57820, AT2G34170, SLO1, AT2G42450, AT1G18490, AT5G05945, AT1G11510, AT1G76770, MEF14, ABCE3, CXIP1, RPD1, AT5G59900, AT2G29995, RR18, AT3G04360, ABCA8, AT5G41490, AT5G55150, AT3G44620, TY1, AT1G20120, AT5G05200, PTR5, XTH17,
AT5G14150, FLS4, AT4G01535, MRH6, PRMT10, AT1G77730, AT3G53490, AT3G10590, AT3G17500, MYB97, AT1G13930, AT3G06890, AT1G35420, SAUR24, AT2G29820, PCAP1, TOC33, AT4G37860, THFS, AT5G38250, ASHR2, AT5G37220, AT1G52780, CHX16, AT5G10730,
BLOS2, ENODL4, GRF9, AT3G48400, CYCA3;3, AT5G10210, AT2G11778, CAN, AT1G30795, CSTF77, AT1G04990, AT4G23510, KPL, AT3G20690, AT1G03230, AT3G02700, DREB19, AT1G52490, SKIP3, EMB1270, AT5G51360, AT4G30030, AT5G62865, BPS3, PKT4,
AT3G44765, LCR2, ATRER1C1, AT1G18382, AT5G26673, SAC8, AT1G69680, CRY2, AT5G51740, IRX14, PER64, MEF22, AT3G19790, AT2G28605, BHLH100, AT2G42930, AT1G78720, XTH13, SPPL2, AT2G32820, SRO2, AT4G13266, AT2G12646, AT3G21000, AT5G39390,
AT1G23250, AT3G60760, OFP3, PGLP2, AT3G44400, RPT5A, SPL10, HMA3, AT4G08160, ARP2, AT3G53810, AT1G10050, AT5G18160, AT2G40233, PPD5, AT1G53180, AT1G50070, AT1G66430, AT3G13500, AT5G28190, DLAH, PDK1, TPR12, AT5G62970, AT1G20800,
AT5G60080, SHOT1, AT3G17626, LON1, AT1G76250, AT3G12850, RALFL5, MEF18, AT2G21480, AT3G61950, AT3G09450, PTAC5, A7, AT1G77350, AT3G14170, AT3G21310, AT1G63550, AT3G22770, AT3G27865, AT3G01760, AT4G05310, AT1G73570, MEE48, AT2G21780, HB24,
AT3G21680, AT1G26390, VPS20.2, AT5G27410, AT5G37140, UBQ9, AT1G19390, AT4G19360, AT1G12290, AT5G61110, AT5G54365, AT5G53920, SLAH2, CLPB4, IQD3, KAC2, AT1G76705, AT1G21470, AT2G41150, AT3G08610, AT1G71290, AT5G53880, AT5G52420, AT1G01305, MIR398a,
AT3G12545, AT4G03370, AT3G05905, AT5G48690, APT1, AT4G35030, UMAMIT28, AT1G72800, AT3G06220, AT3G56930, STH, TRXF2, AT4G33170, AT5G20030, AT1G53070, CO, DUO3, AT3G01980, RRA3, AT5G54820, AT3G52510, AT1G53930, AT4G16530, AT5G51340, AT5G41110,
ABAP1, AT1G01180, AT1G29025, AT1G75720, AT3G11770, AT1G11850, MAP65-8, AT5G21080, cdc2cAt, OMT1, NADP-ME1, UBQ10, AT5G23535, AT3G05327, AT1G26720, AT3G44760, AT2G38150, AT4G14900, AT1G24250, AT5G16286, HIR1, HCT, AT5G39230, GSTU7, AT4G16030,
AT1G64195, AT5G10530, AT5G65687, AT4G30993, SIP1, AT5G20060, AT4G00390, AT5G24010, AT5G44630, LEA3, TEJ, FLS5, AT4G30872, AT5G59540, AT5G57580, AT3G18291, IQD13, AT2G44600, AT5G65207, AT5G18755, AT3G08670, AT4G34170, SCPL15, AT5G51260, CYP71B2,
AIP3, AGL51, AT2G30505, AT1G66130, BGAL8, AT1G69325, AT4G08910, AT4G27595, AT1G64020, AT5G09620, AT5G06970, AT5G23520, AT1G11684, AT5G11325, AT1G33530, AT3G60080, AT4G28020, RBOHB, ABCA7, AT4G16095, AT4G35360, AT3G56410, CLL1, AT5G39940, AT4G23970,
AT3G09550, AT5G62580, ERCC1, AT1G30910, EXO70H2, PUP16, AT3G53550, AT4G39900, AT5G39450, WAK5, AT5G55650, SWI1, CPK14, AT3G26350, AT3G52345, SDH1-2, NAC083, AT4G24290, AT1G22480, ALA2, AT4G10680, AT5G20260, GASA2, RBL4, AT1G08910,
AT1G65560, AT1G74910, EC1.3, CIPK19, AT4G09580, AT5G26300, PHT1;5, Tic20-IV, AT5G27220, FH3, RALFL19, AT5G50230, AT2G32130, AT4G40085, AT2G05360, AT3G10470, AT3G48275, AT5G58000, AT1G14220, FHY1, AT4G11910, AT5G54010, AT3G24750, IAA31, AT3G58340,
ACR6, PIMT2, AT4G13500, AT4G22960, AT4G27900, AT3G49970, AT5G60530, AT1G05990, PHE1, RAP2.4, DJ1A, AT3G13845, AT2G38570, AT1G58122, AT3G01085, AT3G43250, AT3G08620, SP1L5, AT3G11600, VAT1, AT5G56770, AT3G17680, GSTU18, AT5G43640, AT5G56400,
AT3G46930, MSRB8, THH1, GEX3, LEA14, AT5G15570, NAC074, AT5G53770, ASN3, CRK8, CP12-2, PPa3, DSK2, PAB4, AT5G08360, AT4G00560, AT5G16200, AT4G31170, AT1G07460, AT5G04250, G3Pp2, BUB3.2, AT1G30680, XIC, AT2G35680,
AT3G50910, GRI, AT1G28610, AT2G29065, AT1G27260, AT5G03450, AT1G16860, AT2G22270, AT2G22050, AT3G15770, SYP31, SRC2, AT1G19020, MEE23, WRKY11, AT4G04090, CPK17, PBG1, SPP1, EIF3G1, AT5G43460, WRKY25, VEL1, AT1G69470, ERF2,
AT4G32440, AT4G01030, AT3G44510, AT1G32470, ABCA12, AT4G24420, PYD4, HBP5, CRF1, MIR416, AT1G48970, AT5G05900, AT4G25290, AT4G15050, AT5G16090, AT1G12211, AT5G60285, ABCB3, CYP702A3, GXM3, JAL31, ATU2AF65A, AT2G39650, MIR834, AT5G35370,
AT5G24880, AT5G66120, PERK5, AT4G34930, AT3G56160, AT3G59250, AT1G67700, AT4G31000, AT5G10130, AT5G02050, HVA22J, PBRP, IDH-IV, AT1G28690, AT4G12930, ASIL2, AT4G19830, AT3G54520, SMAP2, CSLB02, AT3G12320, AT1G52450, AT2G31215, AT2G31410, ZPR4,
AT1G71780, SYN3, ENODL9, AT2G32050, LAC7, AT1G67025, AT5G07600, AT3G10580, AT2G02410, CNGC15, AT5G46910, MLO13, NSP3, AT4G39530, AT1G49250, AT5G38000, AT3G58450, AT4G05240, RFL1, AT5G47590, AT3G16895, SPA4, AT4G18501, AT1G63010, RIP5,
HOS3-1, AT4G35655, PRA7, AT1G17080, AT2G33850, DCAF1, AT1G63205, AT3G56230, AT3G27900, AT4G20095, AT2G29020, AT1G44180, G3Pp3, AT1G72180, AIG1, AGL83, OBP2, AT1G15810, AT3G12502, AT5G22545, GLTP1, AT3G11930, AT1G22900, AT3G51220, AT4G13680,
PUB15, AT1G50930, AT2G42180, AT3G14970, AT2G27730, AT1G24267, LHCB3, AT3G06640, AT4G28160, AT5G60310, AT1G79030, AT3G01030, AT1G30830, AT5G02060, AT1G20130, AT1G29020, VPS9B, AT1G51030, AT5G62420, AT5G14995, AT3G45330, AT3G15860, AT2G15300, NAT7, AT1G33020,
AT3G52330, CYP89A9, AT2G22360, AT2G21640, GATL3, AT2G37160, AT1G64107, AT5G65910, NACA5, CYP96A4, AT1G17030, AT5G04710, AT5G57640, TIFY7, AT5G51540, AT2G23270, AT5G38396, AT1G33670, XCP2, MDAR1, XTH19, AT4G10596, AT3G60966, ARAC5, LCR76,
AT3G52630, AT5G25320, PKS2, AT2G41590, AT5G37320, AT1G22080, AT1G48510, EMB2217, AT3G61035, AT1G19410, PAP28, AT3G10986, AT4G09300, PARG2, AT5G49280, AT1G80470, CYP71B38, AT1G49390, ULI3, NTRC, AT3G49055, AT1G52855, AT4G10265, MIR864, AT1G28260,
AT3G46890, DUO1, AT1G67620, AT1G69630, AT3G19240, AT1G77830, AT1G80230, AT1G09170, AT3G48210, ARV1, ZAT11, AT1G75090, AT5G66050, AT1G13200, PUR7, NAC094, UMAMIT36, ABCA3, AT5G57730, DOR, AT3G19610, AT4G15260, AT3G24210, AT5G42203, AT4G05380,
AT5G52490, AT3G29630, AT2G29452, AT3G47400, AT5G18090, AT1G53705, AT5G46530, AT2G01023, AT3G50751, AT5G13140, AT1G43010, GUT15, AT5G55840, AT4G27700, AT5G46490, HVA22F, AT1G66510, ARI14, PAB1, AT1G64320, SNL1, WRKY75, AT1G74870, AT4G05540, FLA6,
AT3G11415, AT4G14530, HMT-1, AT4G16050, RABG3E, AT2G25052, REM22, SDG38, PMP22, TED7, ARR7, AT3G52620, AT5G24316, AT5G25430, TRFL1, AT3G12950, AT5G17130, AT2G18090, AT4G01760, UGT76C1, AT5G52901, ABCB17, AT3G15604, AT1G18960, AT1G66855,
ROPGEF10, AT5G62150, CAP1, AT5G35631, TAPX, AKR4C8, AT1G27050, AT3G09440, AT1G29418, AT2G41415, AT3G46420, AT4G37030, AT2G03505, DWA2, CPK20, AT4G03113, AT1G66810, AT4G28200, TMT1, GSTF4, UF3GT, AT1G21529, AT1G03740, AT2G45460, AT2G05330,
AT5G60520, AT1G75870, AT4G36010, SRO5, AT5G17830, CID13, AT2G34230, AT5G22920, AT3G11560, AT4G12825, AT5G01650, RALFL20, AO1, AT4G17260, AT3G05150, AT2G37700, ABCC10, AT5G47610, AT2G27720, AT1G69430, AT3G53320, AT1G55040, MYB36, AT2G28200, AT1G03660,
AT5G43450, AT5G62460, XYP1, AT1G52820, PSAE-1, CYP86C3, BTS, AT1G66920, AT3G08600, AT1G21400, AT2G24310, SAUR20, AT1G23560, AT4G30050, AT1G15450, HO4, CYCD1;1, AT2G36920, AT5G06630, CRK31, CML23, NF-YB8, BLH3, SKIP5, TBL43,
AT2G01300, AT3G61290, AT5G03820, AT5G55450, AT4G13220, AT4G02320, AT5G17980, GMI1, AT5G10620, AT1G61360, MGP4, AT4G29710, CHLM, AT3G44240, SCE1, SmD3, AT4G25090, PERK9, AT4G30790, AT3G59170, AT1G80150, AT1G30290, AT1G51130, AT5G03430, AT4G00893,
AT5G07090, ESP, AT2G15128, PLDDELTA, PLDP1, BCA5, PUP18, PUM22, AT1G70000, GolS5, AT3G18680, AT5G25330, AT5G28320, AT1G28280, AT1G10340, NAC006, AT2G41473, AT5G43455, GLP4, AT3G13010, AT1G32930, AT3G51320, GH9B16, AT2G34355, AT3G04545,
HTB4, AT5G37540, AT3G57950, AT4G02655, CRK16, AT4G09810, AT2G42470, AT4G14615, AT4G21260, AT1G78840, UPI, AT3G02100, HSFA3, AT4G27610, AT1G03982, AT2G27505, AT1G04645, AT3G01313, AT4G38100, TRM3, AT5G15390, AT1G24140, TCX2, AT5G46510, AT2G29870,
AT2G25565, GSL8, AT1G11860, AT4G33560, AT3G26140, AT3G27050, AT3G50835, AT4G25070, AT1G70550, PERK14, AT1G65000, CNGC7, AT5G13350, FDM3, AT3G48020, AT2G17670, AT3G53650, AT3G55680, AGC1.5, BCAT-2, AT2G25970, CRK13, LSF1, AT1G06148, AT2G22200,
FLA17, LAC13, AT1G70110, LEA7

Regulon: NAC045 binding targets
Family: NAC
Product: NAC domain containing protein 45
GEO sample: GSM1925549
